# leukodystrophy

Organism: Danio rerio
Source: Alliance of Genome Resources disease annotations
Evidence codes: IEA electronic annotation

A cerebral degeneration characterized by dysfunction of the white matter of the brain.

Associated genes (12):
- fbp2 (fructose-bisphosphatase 2): implicated via orthology, IEA based on FBP2 (Hsa)
- aars1 (alanyl-tRNA synthetase 1): implicated via orthology, IEA based on AARS1 (Hsa)
- clcn2c (chloride voltage-gated channel 2c): implicated via orthology, IEA based on Clcn2 (Mmu)
- eif2s2 (eukaryotic translation initiation factor 2 subunit beta): implicated via orthology, IEA based on SUI3 (Sce)
- clcn2b (chloride voltage-gated channel 2b): implicated via orthology, IEA based on Clcn2 (Mmu)
- sdha (succinate dehydrogenase complex, subunit A, flavoprotein (Fp)): implicated via orthology, IEA based on SDH1 (Sce)
- polr1d (RNA polymerase I and III subunit D): implicated via orthology, IEA based on RPC19 (Sce)
- eif2s3 (eukaryotic translation initiation factor 2 subunit gamma): implicated via orthology, IEA based on GCD11 (Sce)
- clcn2a (chloride voltage-gated channel 2a): implicated via orthology, IEA based on Clcn2 (Mmu)
- eif2s1b (eukaryotic translation initiation factor 2 subunit alpha b): implicated via orthology, IEA based on SUI2 (Sce)
- eif2s1a (eukaryotic translation initiation factor 2B subunit alpha a): implicated via orthology, IEA based on SUI2 (Sce)
- acer3 (alkaline ceramidase 3): implicated via orthology, IEA based on YDC1 (Sce), YPC1 (Sce)

Further genes annotated to more specific terms (79):
tmem163b, plp1a, abcd1, lsm7, eprs1, nkx6-2, acbd5b, elovl7a, slc35b2, mala.2, malb, mmp9, eif2b3, mlc1, degs1, zgc:65894, aqp4, lamb1a, eif2b5, gfap, eif2b4, hepacamb, csf1rb, gjc2, abcd3a,
htra1a, hycc1, pycr1a, rnaset2, abcd3b, sod2, gprc5bb, pex5, aimp1a, rnf220b, cldn11a, plp1b, aimp1b, eif2b1, tmem106ba, aspa, cst3, lmnb1, polr3k, polr3a, hikeshi, acsbg1, eif2b2, vps11, gprc5ba,
acbd5a, mmp2, notch3, aimp2, hepacama, ufm1, polr1c, rnf220a, cnp, hspd1, acox1, pycr1b, elovl7b, polr1a, lamb1b, tmem163a, tmem63a, htra1b, tmem106bb, elovl1b, csf1ra, acsbg2, aars2, polr3b, mala.1,
elovl1a, rars1, atp11a, cldn11b

Identifier: DOID:10579
Parent terms: is a cerebral degeneration
Child terms with annotated genes: adult onset demyelinating leukodystrophy (1); hypomyelinating leukodystrophy (37); leukoencephalopathy with vanishing white matter (5); progressive leukoencephalopathy with ovarian failure (1); adult-onset leukoencephalopathy without lacunae (2); early childhood-onset progressive leukodystrophy (1); autosomal dominant adult-onset leukodystrophy without amyloid angiopathy (1); leukodystrophy and cerebellar atrophy (1); spastic ataxia 8 (1); megalencephalic leukoencephalopathy with subcortical cysts (6); adult-onset leukoencephalopathy with axonal spheroids and pigmented glia (2); retinal dystrophy with leukodystrophy (2); RNASET2-deficient cystic leukoencephalopathy (1); adrenoleukodystrophy (13); CADASIL (3); Canavan disease (2); Alexander disease (1)
